Heme Degradation
Homo sapiens, Enrichr library Reactome Pathways 2024

Set type: genes taking part in a curated pathway
Resource: https://reactome.org/download-data

Genes (16):
- HMOX1 (heme oxygenase 1)
- GSTA1 (glutathione S-transferase alpha 1)
- ALB (albumin)
- BLVRB (biliverdin reductase B)
- FABP1 (fatty acid binding protein 1)
- ABCC1 (ATP binding cassette subfamily C member 1 (ABCC1 blood group))
- UGT1A1 (UDP glucuronosyltransferase family 1 member A1)
- UGT1A4 (UDP glucuronosyltransferase family 1 member A4)
- HMOX2 (heme oxygenase 2)
- ABCC2 (ATP binding cassette subfamily C member 2)
- GUSB (glucuronidase beta)
- SLCO1B1 (solute carrier organic anion transporter family member 1B1)
- SLCO2B1 (solute carrier organic anion transporter family member 2B1)
- ABCG2 (ATP binding cassette subfamily G member 2 (JR blood group))
- BLVRA (biliverdin reductase A)
- SLCO1B3 (solute carrier organic anion transporter family member 1B3)
